Gene list: Subacute sclerosing panencephalitis
Species: Homo sapiens
Database: Enrichr library Rare Diseases GeneRIF Gene Lists
Set type: genes associated with a disease
Resource: https://www.ncbi.nlm.nih.gov/gene/about-generif

Genes (44):
- IGF1 (insulin like growth factor 1)
- IL6 (interleukin 6)
- ACE (angiotensin I converting enzyme)
- IL12B (interleukin 12B)
- PDCD1 (programmed cell death 1)
- GZMB (granzyme B)
- IDO1 (indoleamine 2,3-dioxygenase 1)
- C9orf72 (C9orf72-SMCR8 complex subunit)
- IFNG (interferon gamma)
- IFIH1 (interferon induced with helicase C domain 1)
- IFNGR2 (interferon gamma receptor 2)
- BTLA (B and T lymphocyte associated)
- TLR4 (toll like receptor 4)
- BSG (basigin (Ok blood group))
- AGTR1 (angiotensin II receptor type 1)
- TNFRSF14 (TNF receptor superfamily member 14)
- TLR3 (toll like receptor 3)
- MIR181A1 (microRNA 181a-1)
- CD33 (CD33 molecule)
- CD80 (CD80 molecule)
- TREM2 (triggering receptor expressed on myeloid cells 2)
- IL10 (interleukin 10)
- IFNGR1 (interferon gamma receptor 1)
- IL4R (interleukin 4 receptor)
- CD86 (CD86 molecule)
- IL12RB1 (interleukin 12 receptor subunit beta 1)
- MX1 (MX dynamin like GTPase 1)
- IL17F (interleukin 17F)
- IL12A (interleukin 12A)
- IL18 (interleukin 18)
- PDCD1LG2 (programmed cell death 1 ligand 2)
- SYK (spleen associated tyrosine kinase)
- MAP1LC3A (microtubule associated protein 1 light chain 3 alpha)
- MIR155 (microRNA 155)
- CTLA4 (cytotoxic T-lymphocyte associated protein 4)
- CD274 (CD274 molecule)
- TNF (tumor necrosis factor)
- IRF1 (interferon regulatory factor 1)
- MMP9 (matrix metallopeptidase 9)
- IL2 (interleukin 2)
- APOE (apolipoprotein E)
- IL4 (interleukin 4)
- TIMP1 (TIMP metallopeptidase inhibitor 1)
- TYROBP (transmembrane immune signaling adaptor TYROBP)
